cellular response to retinoic acid
Homo sapiens, miEAA, miRPathDB GO Biological process mature

microRNAs (6):
hsa-miR-138-5p, hsa-miR-145-5p, hsa-miR-200a-3p, hsa-miR-27a-3p, hsa-miR-27b-3p, hsa-miR-33b-5p
